Gene list: PMC2903433__F4
Species: Homo sapiens
Database: Harmonizome dataset PFOCR Pathway Figure Associations 2024
Description: Chloride Regulation in the Pain Pathway (Pathway Figure Optical Character Recognition, )
Study: PMC2903433
Link: https://pfocr.wikipathways.org/figures/PMC2903433__F4.html
Set type: pathway
Association: protein-pathway associations extracted from figures in published literature
Measurement: association by literature curation

Genes (7):
OSR1, VAMP2, WNK3, WNK1, CHM, WNK4, VAMP3
